Organism: Homo sapiens
Source: DIANA-TarBase v9

Genes raised by the microRNA, by Other (1):
VEGFA

Targets supported by HITS-CLIP (67):
STAT3, GUCY1B1, CERS5, CRTAP, NRBP1, PPP2R1A, PURA, HOXB9, NDRG3, CSRNP3, PTCD3, CAMK1D, EPHA7, MYCBP2, TRIP11, KPNA5, BAG4, MAPK1IP1L, BIRC6, KCND2, REV1, MARCHF6, KALRN, NUDT9, XPO7,
CPD, SBNO1, PIAS2, MIDEAS, CSNK1G3, LARP4, FAT4, PAX6, ARV1, CDIN1, GPR137C, KPNA1, ADGRB3, CAPZA1, CNN3, TMTC3, MAPK8IP3, ASH1L, VIRMA, CEP41, FRYL, RACGAP1, TSPYL2, MEF2C, PPP2R2B,
NBEA, ENSG00000285542, GUCY1A2, TLE3, FARSB, CASC3, TTN, TEX10, SFMBT1, GFPT1, TRA2B, CLASP1, TLK1, SLC49A4, PSMD1, SLC17A6, XRN1

Targets supported by HITS-CLIP, PAR-CLIP (28):
SLC71A2, PPP2R2A, TBC1D14, ATL2, TMEM170A, DICER1, PPTC7, LATS1, AGPAT5, MED13, CBLL1, YME1L1, PIGT, HMGB1, PPP2R2D, ARPC5, TRIM33, TET2, FAR1, MEF2A, PPP4R3B, FNDC3A, EMSY, KLF6, BMP2K,
ZMYND11, CHD7, AKIRIN1

Targets supported by Luciferase Reporter Assay, PAR-CLIP, Western Blot (1):
PHLPP1

Targets supported by PAR-CLIP (339):
ACTG1 ADIPOR2 AFAP1 AHSA1 AIFM2 ALG13 ANKRD33B ARF4 ARNT2 ARPC1A ASCC2 ASF1A ATF1 ATL3 ATOSA ATP1A1 ATP5MC3 ATXN1L AZIN1 BAZ2A BAZ2B BCL2L13 BECN1 BMP2 BMPR2
BRF2 BTBD1 BTF3L4 C3orf38 C5orf15 CALM2 CALU CAPRIN1 CARHSP1 CBX5 CCNC CCNJ CCNT1 CD81 CDC23 CDK13 CELF1 CEP104 CFLAR CHD4 CLTC CNOT11 COPA COPS2 CPEB4
CREB1 CREBZF CRK CSF3 CSRP1 CYTH1 DAB2 DAG1 DCTN4 DCUN1D1 DDAH1 DDOST DDX3X DENND2B DGUOK DLGAP2 DNASE2 DOLK DR1 DSP DYNC1H1 EEF2 EIF1AD EPHA2 EXOC8
FAM171B FASTKD2 FBXO11 FIRRM FLNB FLVCR1 FNDC3B FOXN3 FUBP3 FXYD5 GATA3 GLG1 GNB1 GNPNAT1 GOLGB1 GRAMD1C GRK2 GSR GTF3C4 GTPBP10 GUCD1 GYG1 H6PD HEATR1 HECW2
HGF HIP1 HIPK1 HIST1H3C HSP90AA1 HSP90AB1 HSPH1 ICMT IPO7 IST1 ITGB4 ITGB5 KCMF1 KDM5B KDM5C KIF27 KIRREL3 KLHL20 KMT2D KRTCAP2 LARP1 LINC02693 LONP2 LRPPRC LRR1
LRRC59 LYPLAL1 MAP3K2 MCFD2 MECP2 MED4 MED6 MEPCE MEX3B MIB1 MINDY2 MORF4L2 MTF1 MTF2 MTPAP MUC5B MYC MYH9 MYLIP MYO1D MYO5A MYO9A NAA16 NAGK NARS1
NCAPH NCKAP1L NCOA2 NCOR2 NDUFS1 NETO2 NFE2L2 NFIB NHLRC2 NLGN1 NOL11 NOL4L NR3C1 NUAK1 NUCKS1 NUFIP2 NUP43 OTUD3 OVOL1 P4HB PARD3 PBLD PCBP1 PDE6D PDZD8
PEAK1 PELI1 PERP PIK3AP1 PLAGL2 PLCB3 PLEKHA3 PLEKHB2 PNP PNPO POFUT1 POLR1D POLR2A POMK POMP PPDPF PPP3R1 PPP4R3A PRKAA1 PRKDC PRPF40A PRPF8 PRPSAP1 PSMD14 PSME4
PTBP3 PXDN PYCR1 QNG1 RAB22A RAB23 RABGEF1 RAE1 RASA1 RASSF8 RBM12 RBPJ RC3H2 REEP3 RERE RFX3 RGL1 RHOA RMND5A RNF24 RNPEP RORA RPS6KA3 RSBN1 RSU1
RYBP SACS SAV1 SEC23A SEC31A SECISBP2 SEPHS2 SEPTIN11 SETD1B SETD7 SF3B1 SFPQ SHANK2 SIK1 SIN3A SLAIN2 SLC10A3 SLC25A32 SLC30A6 SMAD4 SMARCC2 SMNDC1 SMURF2 SNRNP200 SNRPA
SNX10 SNX12 SNX16 SNX9 SOCS5 SOS1 SPECC1L SPRY1 SRPK1 SRSF11 SSRP1 STAM2 STIM2 STK24 STK3 STRADA STRN3 TAF2 TAOK1 TCF12 TCF7L2 TENT4B TFRC THUMPD1 TMEM161B
TMEM39A TMEM59 TMEM70 TMPO TNKS2 TNPO1 TNRC6B TOR1AIP2 TPCN1 TPK1 TPRG1L TRAM1 TRAPPC9 TRIM71 TRPS1 TSC22D2 TUBA1B TUBB4A TXNDC11 U2AF2 UBA2 UBAP2 UBE2D3 UBE2G1 UBE2G2
UGCG UPF2 URI1 USP27X USP9X UTP14A WASL WDR26 WRN XBP1 XRCC5 XTBD1 YES1 YIPF4 YTHDF1 ZBED3 ZBTB20 ZBTB25 ZBTB33 ZBTB34 ZBTB7A ZEB2 ZFP91 ZFYVE16 ZIC5
ZNF107 ZNF134 ZNF217 ZNF264 ZNF281 ZNF41 ZNF549 ZNF562 ZNF605 ZNF644 ZNF718 ZNF721 ZNF724 ZSCAN25

Targets supported by qCLASH (20):
- MALL (mal, T cell differentiation protein like)
- SSH1 (slingshot protein phosphatase 1)
- ARL4C (ARF like GTPase 4C)
- MT-ND5 (mitochondrially encoded NADH dehydrogenase 5)
- CPOX (coproporphyrinogen oxidase)
- CWF19L1 (CWF19 like cell cycle control factor 1)
- HIC1 (HIC ZBTB transcriptional repressor 1)
- OCRL (OCRL inositol polyphosphate-5-phosphatase)
- CDS2 (CDP-diacylglycerol synthase 2)
- MT-ND4L (mitochondrially encoded NADH 4L dehydrogenase)
- HAUS1 (HAUS augmin like complex subunit 1)
- MT-ATP6 (mitochondrially encoded ATP synthase 6)
- CCND1 (cyclin D1)
- ALG8 (ALG8 alpha-1,3-glucosyltransferase)
- ARPP19 (cAMP regulated phosphoprotein 19)
- DMXL2 (Dmx like 2)
- SESN1 (sestrin 1)
- IDS (iduronate 2-sulfatase)
- OPA1 (OPA1 mitochondrial dynamin like GTPase)
- MT-CO2 (mitochondrially encoded cytochrome c oxidase II)

microRNA: hsa-miR-190a-5p
